# YBX3 (Y-box binding protein 3)

Organism: Homo sapiens
Source: DoRothEA, low-confidence levels D and E
Confidence scale: A (highest, curated) to E (lowest, predicted from motifs or co-expression)

Confidence E, negative mode of regulation (688):
ITGA5, DHFR, CCDC106, PATL1, RPL12, TBC1D15, USP32, PECR, GLRX3, KARS1, ACAD10, SMIM10L2B, TIMM9, SH3RF3, CRIM1, ZNF385D, STPG3, FLOT2, OSMR, HILPDA, IMPDH2, CP, TST, SERPINB8, TEX264,
ARFGAP3, EIF2B4, STX11, SLC16A1, PABPC4, CISD1, OPTN, CCT6A, SAT1, EIF3H, DDX10, SPIRE1, VPS37A, UTP11, PPA1, LITAF, RBMS1, ALDH9A1, IFRD1, NGLY1, GFPT2, PTPN1, AGFG1, DRG1, PA2G4,
COMMD9, NAA15, RIOK1, BCL6, BTG1, EIF4A1, SPIDR, LILRA5, GYPC, TAGLN2, B4GALT3, RASSF8, UTP14A, ZNF362, DHTKD1, GBE1, IL24, TRIL, KIAA0040, EIF3B, SCRN2, RLIM, NIPSNAP1, PHC2, SUOX,
SPSB1, RAB13, SH3GLB1, RPS2, TRAF3IP2, NDUFS2, CD55, TMOD1, CC2D2A, THBS1, PEX11G, WWTR1, IL1R1, SRSF4, RND3, MAP1LC3B, IMP4, RARRES1, PLIN2, GLI1, PNMA8B, ZDHHC12, ZNF69, SOD2, CD93,
UAP1, SLC9B2, CRISPLD2, SIPA1L2, MT1A, YWHAE, NIFK, SWAP70, DENND4A, RNF168, IDH3A, LDLRAD3, CDC7, TTLL1, STOM, ACOX2, MAP3K14, TOX4, HAPLN3, BAG6, EIF3J, MEGF8, UROS, ARSD, CEMIP2,
XIRP1, GOLT1B, SDC4, GALM, CLIP1, ATP6V0E2, HFE, DNTTIP2, IFI27L1, AMACR, ZNF428, ALG14, GTPBP1, NFKBIA, PUM3, WDR43, GTF2B, TNFRSF10A, FLOT1, NOL10, PDCD5, ECPAS, DENND5A, NNMT, RNF10,
ITPRIP, LARP1B, SLC39A14, THEM6, ZBTB21, SLC46A1, DUSP22, SLC25A32, BZW1, POLR1D, TBC1D13, TNFAIP1, PIGS, SEH1L, UTP4, POMP, BAZ1A, ATP13A3, HIPK3, NAMPT, MPZL2, SDHAF4, PSMB7, ARID5B, PFKP,
UGCG, RPGR, C22orf46P, CALCA, NOAZFP, HIF1A, FHL3, TRERF1, NDUFV2, HNRNPF, GOLPH3, NOLC1, NICN1, MTUS1, EPB41L1, FBXL22, NACA, SPHK1, POLR3D, UIMC1, ANGPTL4, GRPEL1, LRG1, HVCN1, REV3L,
SNAPC1, DDX21, CCN4, LGALS8, ARIH1, TREM1, SMIM10L2A, SLC25A35, INHBB, ADAMTS4, JMJD6, ARHGAP23, TNIP2, FNDC4, SRSF3, PANK1, SLC11A1, MEDAG, ADAMTS9, C1QTNF1, SULT1A1, PGM2L1, EGLN3, SLC25A28, MAFK,
PLEKHG1, CSF3, DEDD, SUMF1, AP1S1, NUMBL, FOSL2, PCBP1, MYC, PPP1R18, ASRGL1, BCL3, TTC39C, FURIN, DDX3X, COPS8, SIRT3, GATB, NOP14, LANCL2, KDM4A, ENSA, TMEM14A, PNPLA8, KDSR,
BTG3, MXD1, TLCD2, RPS16, TMEM70, TAF4B, ALPK1, PPTC7, NOP58, HYCC1, ECHS1, FOXK2, SOX7, CDK17, MAPKAPK2, DEPP1, MAP3K8, SMNDC1, SERPINB1, YY1AP1, TUBB6, SLCO4A1, A4GALT, IPO5, ELL2,
CRY1, AKR7A2, AATF, RPL14, ERLIN2, GNL2, CNKSR3, ROGDI, NPC1, CWC25, EFNA1, RSL1D1, RPUSD4, FAH, PHKB, GPRC5A, PUS7, PNP, PPCS, MT1X, KCTD10, ADAMTS1, PITPNC1, ETS2, GLIS3,
ABL1, PTPN12, ABL2, IFI16, SRSF12, MBD2, KCNE4, SEMA4B, DNAJC2, UPP1, HRH1, CIAO2B, PLAUR, PRNP, NKX3-1, PPRC1, RNPS1, RWDD2B, PLEKHM2, PXMP4, SLC2A11, TRAM1L1, LRRN3, IPO7, DYRK3,
MAFF, ZPR1, LASP1, PPP3CC, AMD1, RHOQ, CLEC1A, FJX1, PLEKHA4, ETF1, TCTA, NFIL3, NTMT1, ATF6, CSRNP1, PCDHB15, SDCBP, CLIC4, SPRY1, MAP4K2, CHMP4B, DNASE2, VMP1, HIVEP2, EHHADH,
BRD4, NFKB1, ADM, KLHL22, NCOA7, RPL36A, RANGAP1, SLC7A2, PDPN, NUP88, PCCB, SAMD4A, RPL21, RPL10A, ZFP36L1, WSCD2, SUSD6, MED18, BATF3, B4GALT1, GNL3, NIF3L1, HNRNPA1, PXDC1, KAZALD1,
KLHL25, STK3, GYG1, PIM1, RPL7, CHST3, RALGAPA2, BPHL, CPT2, ZNF575, ELL, PAFAH2, KXD1, CCNL1, EIF2S2, PPP1R26, DYNLT3, PDK2, TMEM187, GRAMD1A, IGFBP4, PLSCR1, RANBP9, FAM177A1, STEAP2,
ITFG2, YBX1, PRPS1, RPL17, IFRD2, PITPNB, CHRDL2, DIAPH1, FAM53B, IL1R2, EIF1B, SLC71A1, CCR7, RABGGTB, SERPINA3, CDKN1A, NSRP1, RELA, SDCBP2, SPDYE3, ITPKC, DCLRE1A, VSTM5, EEF2, NR1H2,
PCBD2, QPRT, GADD45A, ACSL4, GBP2, F2RL3, PSMA6, BTF3, NDRG1, PNRC1, SRGN, FCAR, AP5S1, NFKBIB, LATS2, SSH1, TGIF1, DCUN1D3, NUP98, GADD45B, CDK11B, INSR, B3GALT4, SBNO2, ABCF2,
NFE2L2, MLLT1, PVR, TPM4, FAAP24, MAPRE1, LDHD, POLD3, MT1M, RAD23A, SMIM12, CPNE8, IL1RAP, TFPI, ZCCHC24, TNFRSF10D, ABCE1, CXCL2, GLRX, IGF2BP2, MAPK1IP1L, CSNK1D, ZC3H15, NDUFS3, XPR1,
ACKR1, IFITM3, GABARAPL1, ETFB, RBM7, OSER1, CCDC71L, CMBL, CAMK2D, MARCHF3, LARP4, VMAC, C11orf96, RAB11FIP5, FOSL1, SINHCAF, EIF2S1, YWHAG, SBDS, LDHA, NFYC, SNAI1, IFITM2, GJA1, ZBTB14,
CMSS1, MAK16, ABHD14A, IL4R, NHLRC1, STAT5B, CHD1, EIF1, RPF2, POLR3E, GTF2IRD1, IL15RA, IDH1, MT2A, SCRN3, BAG1, FAM20C, TPT1, CDC37L1, CASP4, NOD1, TEAD3, RAB20, STAT3, TNFRSF10B,
NUDCD1, DHFR2, TAF1D, RNF24, CDK5, AKAP12, ALDH7A1, CD44, CNTNAP1, TNFRSF1A, SLC25A45, MRPL32, HPRT1, UBE2B, PFDN2, MAP3K6, EVA1C, EIF3D, PRXL2C, COL4A1, PLOD2, CCDC9, SLC35G1, CNBP, TANK,
IL6R, AGO2, ATP1B3, UBE2R2, C3orf18, PTMA, ERRFI1, ODF2, SOCS3, ZFAND5, EPDR1, BAG3, LRRC20, ADAMTS3, NAGPA, TCP1, TEAD4, CHIC2, GSTM4, SMIM3, PNO1, CCNH, PM20D2, MORF4L2, RPL4,
AGA, WTAP, ELP6, C3orf86P, ATP5F1A, RPS25, UBAP1, DIMT1, VANGL1, CDKN2D, FUCA1, ERMAP, CDV3, EIF3I, SET, STEAP4, NLRX1, RAB31, PSMA7, PDLIM4, RNF170, ELOC, TEDC2, ARID5A, NPM1,
HENMT1, TMEM165, MTHFD2, SQOR, BRMS1L, ACSF2, NOL7, CABLES1, KCMF1, FECH, CSGALNACT2, RBM8A, ARL13B, EIF1AX, HECA, B4GALT5, CLCF1, CCDC86, IFT70B, NRDC, IL6, MCL1, CEBPD, TJP2, FYTTD1,
PUS3, FSTL3, STX12, CCNK, ENY2, ALDH5A1, TMEM80, PHLDB2, GRB10, UBE2D1, FUNDC2, PHKG1, RHEB, NHLRC4, SULT1A2, CDK2, WDR74, NUP153, ALAD, UBE2D3, FBXO7, CCDC89, PHYHIP, HK2, MRO,
MAD2L2, GTPBP4, IFITM1, PTP4A3, NFKBIZ, IL33R, SLC36A4, CYB5D2, CREM, TEAD2, MPPE1, REXO2, GJB1, R3HDM4, STC1, SIK3, RRP12, INTS10, PITRM1, TRAPPC1, CNN3, PDK1, RAB21, CEBPB, CRTC3,
CHSY1, RDH10, CAST, RTN4IP1, TRIP10, TMEM144, PELI1, NXT1, MAP7D1, CNPY4, KAT6A, PDLIM1, OPRL1
